# altered leptin system pathway

Organism: Rattus norvegicus
Source: Rat Genome Database Pathway Ontology annotations
Evidence codes: IMP mutant phenotype; ISO sequence orthology; TAS traceable author statement

Genes annotated directly (4):
- Insr (insulin receptor): IMP PMID:17585961
- Lep (leptin): TAS PMID:11102451
- Lepr (leptin receptor): TAS PMID:11102451; ISO PMID:17229951
- Lepr_v2: ISO PMID:17578380

Identifier: PW:0000364
Parent terms: is a altered energy homeostasis pathway; is a leptin system pathway; is a altered peptide and protein hormone signaling pathway
